Structure: B_gamma.ar
Species: Caenorhabditis elegans
Database: WormBase anatomy annotations
Description: post-embryonic cell of pedigree B_gamma.ar
Identifier: WBbt:0007099
Parent terms: is a post-embryonic cell

Genes expressed here (1):
- ceh-13 (Homeobox protein ceh-13): WBPaper00005911
